# primary piRNA processing

Organism: Mus musculus
Source: Gene Ontology annotations
Aspect: biological process
Evidence codes: IBA biological aspect of ancestor; IMP mutant phenotype

The process involved in converting precursor piRNAs into non-overlapping, contiguous primary piRNAs (approximately 24-30-nt piRNAs with a preference for a 5' uridine (U) via the endonucleolytic activity of cytosolic PIWI. This may include pre-piRNA maturation of 3' ends by trimming and 2'-O-methylation.

Genes annotated directly (2):
- Piwil1 (piwi-like RNA-mediated gene silencing 1): involved in, IMP PMID:22121019
- Tdrd12 (tudor domain containing 12): involved in, IBA

Identifier: GO:0140990
Parent terms: is a piRNA processing
